SKOR2 (SKI family transcriptional corepressor 2)
Homo sapiens, ChEA3 tissue library, lymphatic

Content: genes co-expressed with the factor in samples of this tissue

Co-expressed genes (300):
SP8, FOXB2, CEACAMP6, ZFHX3, CEACAMP8, NUTF2P3, STUM, ZIC5, RP11-43P8.2, RP11-9G10.1, RP11-554D15.2, RP11-21G15.1, VWF, RP11-477L16.2, SNRPBP1, CEACAMP7, KCNIP1, FBXO39, RP11-731D1.3, TIE1, MEGF6, FEZF2, GXYLT1P3, RP6-191P20.3, MOV10L1,
RPL17P17, RP11-731D1.1, SPHK1, RPL12P24, RP11-861L17.2, ACVRL1, AC104650.1, RP5-1166A24.1, RFPL4A, RAB43P1, CRISP2, MMRN1, UBE2CP3, ABCA4, AFAP1L1, NOVA2, DDI1, RP11-178C3.8, LAMB2, GNAT3, CTD-2372A4.1, HSD3BP5, RP11-280O24.3, TXNDC5, RP3-525L6.2,
FLT4, PALD1, EPHB4, RP11-95P9.1, WIPI1, THBS1, TRPC6, GJD3, RP11-592H6.3, MYLK2, RELN, UNGP3, BACE2, FSCN1, QRICH2, KBTBD11, RP11-21M7.2, GSG1L, PTPRE, LAMA4, RP11-341A11.3, MYH10, LYVE1, PIEZO2, RBM17P2,
NDUFB4P2, NDRG4, GNA14, ANKRD30BL, GNS, RP11-72K17.1, CLDN5, MSMP, PPFIBP1, CTNNB1, CTB-159G17.4, RP11-758I14.2, SLC5A4, CH17-8C20.4, RP11-299L17.1, CEACAMP9, TMEM132A, PPP1R1AP1, CYP2AC1P, GRPEL2, PTGFRN, RPL35AP22, AC005086.3, PHACTR2, AL137164.1,
BMS1P13, BX842568.4, PCDHGB4, RP1-106C24.1, KALRN, PLSCR4, GSTM3P2, CYP26C1, FZD9, PDE2A, RP11-45M22.4, ALDH1A1, RP11-560O20.1, TMEFF1, RP11-345I18.1, FZD4, SH3TC2, MEX3D, RP11-390P2.2, PFKL, P4HA3, HSPG2, AC013286.1, GALNT18, RP11-713H12.2,
EFEMP1, PHB1P2, NOX4, CHST7, PPEF2, FLNB, AC109631.1, NTN4, GNG11, FAM174B, TFF3, THEM6, F2RL1, TGFBRAP1, RP11-1029M24.4, DOCK9, CTNNA1, PKHD1L1, PPM1F, EFNA5, TBC1D8, RP1-85D24.1, HEY1, SNRPGP12, OSTCP8,
RP11-544M22.13, AC006499.2, EIF1AD, RP11-356I18.1, KRT18P12, ZNRF2P1, PSG10P, ITGB3, RNF133, ANGPT2, USP22, IGKV1OR2-2, ARRB1, PXDN, RPP25, CYP51A1P3, MRGPRX4, CEACAMP4, TAL1, TFPI, TLL1, LAMC1, RNF152, TIPE3, SPTBN1,
CCDC71L, AC018696.1, IGKV1OR-2, DNASE1L1, PGM2L1, KLHL4, SPTAN1, COL4A2, C12orf71, SHE, TMEM204, RP11-87N3.6, COL4A1, YY1P1, USP13, RP11-146D12.6, RP11-327I22.3, ANO2, ZNF697, CTC-470E21.1, TNFRSF11A, NALCN, STON2, RP11-60E8.4, CTD-2375G15.1,
SNX18P5, ARHGAP29, CHCHD2P11, PIM3, KIF26A, AC008264.4, RP11-465I4.3, JUP, BMP6, APELA, RP11-321E8.8, RP11-350D23.4, ATP5PDP3, SLC35E4, IL6ST, SCN5A, ARVCF, RPS6KA2, ATP9A, OR10V2P, NUTF2P5, TMOD2, HSD3B2, ABCG1, ZNF521,
ARHGEF28, GCNT2P1, RP11-927P21.4, SDHCP1, SERAC1, CTNND1, RP11-403D15.1, RGS3, FRMD8, AKAP12, SEC23A, YES1, SULT1C4, GCOM1, RPS14P8, SNX18P8, RP11-426K3.1, RP11-487E1.2, RP11-386M24.5, MID2, RPL7L1P12, MYO1C, PIEZO1, CTDSPL, THSD7A,
RP11-45H22.2, KANK3, COL18A1, FAM106DP, MRC1, PARD6G, OR3D1P, AC003080.4, PTPN14, CEACAM16, BOLA2P3, TEK, RP11-86K22.1, PDP1, PSG7, FRMD6, GJA1, RP1-66H9.1, RP11-290L7.3, ILF2P1, RP11-235P11.1, PGAP4, PAFAH1B2, RP11-108M11.3, TENM3,
PROX1, DCHS1, MFAP3, HIC1, TSPAN12, RP4-630J13.1, KLHL3, GJC2, CNTNAP3B, GAPDHP33, RBM17P3, ZNF792, NXN, TBC1D16, RP11-428O23.1, BLZF2P, ATP6V1A, RPL34P21, PAPSS2, WFS1, BTBD3, LRRC8A, SLC45A4, SEMA3A, SLC1A6
